Organism: Mus musculus
Source: Alliance of Genome Resources disease annotations
Evidence codes: IEA electronic annotation

Associated genes (1):
- Ptx3 (pentraxin related gene): marker via orthology, IEA based on PTX3 (Hsa)

Disease: pulmonary aspergilloma
An aspergillosis that presents as a clump of tangled mass of Aspergillus fungus fibres, blood clots, and white blood cells, which exists in the cavities of the lungs that develop in an area of previous lung disease or lung scarring.
Identifier: DOID:0050153
Parent terms: is a invasive aspergillosis
